Organism: Saccharomyces cerevisiae S288C
Source: Gene Ontology annotations
Aspect: biological process
Evidence codes: IEA electronic annotation; IMP mutant phenotype; RCA reviewed computational analysis

Genes annotated directly (1):
- DUR12: involved in, IMP PMID:6105114; IEA; RCA

GO term: urea catabolic process
The chemical reactions and pathways resulting in the breakdown of urea, the water soluble compound O=C-(NH2)2.
Identifier: GO:0043419
Synonyms: urea breakdown; urea catabolism; urea decomposition; urea degradation
Parent terms: is a urea metabolic process; is a small molecule catabolic process
